Organism: Homo sapiens
Source: Probes & Drugs

Targets (4):
- AVPR1B (arginine vasopressin receptor 1B): biochemical pActivity 5.25
- AVPR1A (arginine vasopressin receptor 1A): biochemical pActivity 5.25
- AVPR2 (arginine vasopressin receptor 2): biochemical pActivity 4.77
- OXTR (oxytocin receptor): antagonist; biochemical pActivity 7.6

Compound: L-367,773
